spore membrane bending pathway
Nakaseomyces glabratus CBS 138, Gene Ontology annotations

The process in which a bending force is generated in the prospore membrane to form the characteristic curved shape of the prospore.

Identifier: GO:0070583
Synonyms: ascospore-type prospore membrane bending; forespore membrane bending; FSM bending
Parent terms: is a membrane organization; is a meiotic cell cycle process; part of ascospore-type prospore membrane formation
Aspect: biological process
Evidence codes: IEA electronic annotation

Genes annotated directly (1):
- CAGL0G06754g: acts upstream of or within, IEA
